Organism: Mus musculus
Source: TransmiR v3, ChIP-seq

Level 1: binding at a predicted promoter (7):
- mmu-mir-101c
- mmu-mir-219a-1
- mmu-mir-3471-1
- mmu-mir-6349
- mmu-mir-6546
- mmu-mir-7019
- mmu-mir-8114

Level 2: binding at a promoter supported by high-throughput data (3):
mmu-mir-210, mmu-mir-6961, mmu-mir-7041

Transcription factor: Gli3 (GLI-Kruppel family member GLI3)
